Organism: Homo sapiens
Source: Harmonizome dataset DISEASES Text-mining Gene-Disease Association Evidence Scores
Set type: disease
Association: gene-disease associations from automated text-mining of biomedical literature
Measurement: association by text-mining

Genes (73):
ZNF750 SHBG CD4 BTD SPRR2D KRT37 COA8 CGA AR SULT2A1 ALOX12B IDH2 IDH1 CABIN1 TARS1 LIPA FADS2 CRHBP CLEC2A CASP14 DCPS IL1A HSD17B1P1 SHB ZBTB48
AHR GNRH1 HLCS S100A11 ADAR NPTXR CTSH ECI1 PSIP1 GRHL1 GFER CRHR2 NAA50 KRT14 FADS1 FLNA CD79A SPINK5 TLR2 FASN NLE1 DEFB4A EPGN CTSS LORICRIN
ADSL GZMB TRH OTC EGFR ATP2A2 SLPI ARHGEF1 CSF2 GPX5 GPX4 SERPINA6 DSG1 PRL PRF1 RARB GPX1 IL2 F2RL1 B3GAT1 PPARA INS CRHR1

Gene list: seborrheic dermatitis
A dermatitis that is an inflammatory skin condition resulting in flaky, white to yellowish scales on oily areas such as the scalp or inside the ear, which is caused due to a combination of an over production of skin oil and irritation from a yeast Malassezia furfur. The symptoms include itching, skin lesions and scales, redness, plaques and hair loss. (Human Disease Ontology, DOID_8741)
